# PMC5577301-in-17-237-s001.xls-AR Upregulated DEGs-Heart GSE4470 GENE AR

Organism: Homo sapiens
Source: Enrichr library Rummagene transcription factors
Set type: gene sets mined from supplementary tables of open-access papers
Resource: https://rummagene.com/

Genes (194):
ABCA7, ACTB, ACTG1, ADAM8, AHR, ANKRD11, ARFGEF3, ARHGAP4, ARHGAP45, ARHGDIB, ARHGEF1, ATP8B2, BASP1, BATF, BCL3, BHLHE40, BST2, C1QA, C4A, C4B, C4B_2, CASP4, CASP5, CCL19, CCL4,
CCL4L1, CCL4L2, CCL5, CCND1, CCR5, CCR7, CD14, CD2, CD247, CD48, CD53, CD6, CD7, CD8A, CD96, CFP, CIB1, CIITA, CMPK1, COQ3, CORO1A, CSNK1D, CTSS, CX3CL1, CXCL10,
CXCL11, CXCL9, CXCR3, CXCR4, CYTIP, DEF6, DGKE, DOK1, DUSP2, EHD1, FADS2, FCER1G, FCGR1A, FCGR1BP, FKBP11, GMFG, GPR171, GZMA, GZMK, HCST, HLA-DMA, HLA-DMB, HLA-DQA1, HLA-DQA2, HLA-DRA,
HLA-DRB1, HLA-DRB3, HLA-DRB4, HLA-DRB5, IFI30, IFITM2, IFITM3, IGSF6, IKZF1, IL2RB, INPP5D, IRF1, IRF5, IRF7, IRF9, ISG15, ISG20, ITGB2, KCNK3, KCNK6, KIAA0825, KIF21B, LAT, LCK, LGALS2,
LGALS9, LGALS9B, LGALS9C, LRRN4, LTB, LTB4R, LY96, LYL1, MAP4K1, MARCKS, MBNL1, MCM5, MDK, MEOX1, MICAL3, MMP9, MX1, MX2, MYBL2, N4BP2, NCBP1, NCKAP1L, NDUFS6, NHERF1, NKG7,
NPPA, NPR1, NR0B1, NRGN, NUP210, NUSAP1, OSBPL7, PIK3CD, PLA1A, PLA2G2D, PLCG2, PLEK, PML, PNRC1, PPP1CA, PRC1, PSMB9, PSME1, PTPRC, PTPRCAP, PTTG1, PTTG2, PTTG3P, RAC2, RAMP3,
RARA, RASSF7, RFC2, RFX5, RGS10, RMND1, RPN2, RPS6KA1, RUNX3, SELL, SELPLG, SEMA4D, SERP1, SH3BP1, SIT1, SNRNP70, SNX9, STAT1, TAP1, TEAD4, THY1, TK1, TNFAIP2, TNFAIP3, TNFRSF14,
TNFRSF1B, TNFSF13B, TRB, TRBC1, TRBC2, TRIM26, TRPM1, TSPAN5, TUBA1B, UBA7, UBD, UBE2L6, VAV1, VCAM1, VCAN, WAS, XCL1, XCL2, ZAP70

Study: PMC5577301, GSE4470
